mmu-miR-7094b-2-5p
Mus musculus, DIANA-TarBase v9

Targets supported by HITS-CLIP (12):
Slc30a9 Nup98 Bcl9l Mob4 H13 Plekha8 Vps37a Ppp1r16b Lgmn Shprh Macir Raph1
